PHC3
Homo sapiens, miEAA, NPInter mature

microRNAs (80):
hsa-miR-302b-3p hsa-miR-655-3p hsa-miR-582-3p hsa-miR-323a-3p hsa-miR-450b-3p hsa-miR-302e hsa-miR-132-3p hsa-miR-656-3p hsa-miR-4314 hsa-miR-6838-5p hsa-miR-340-3p hsa-miR-302d-3p hsa-miR-569 hsa-miR-520d-3p hsa-miR-520e-3p hsa-miR-195-3p hsa-miR-548f-3p hsa-miR-20a-3p hsa-miR-520a-3p hsa-miR-520f-3p hsa-miR-338-3p hsa-miR-106a-3p hsa-miR-374c-5p hsa-miR-138-2-3p hsa-miR-3064-3p
hsa-miR-509-3p hsa-miR-520c-3p hsa-miR-374a-3p hsa-miR-20b-3p hsa-miR-212-3p hsa-miR-372-3p hsa-miR-497-3p hsa-miR-3168 hsa-miR-1206 hsa-miR-1285-3p hsa-miR-183-3p hsa-miR-17-3p hsa-miR-4735-3p hsa-miR-16-1-3p hsa-miR-1322 hsa-miR-7-1-3p hsa-miR-633 hsa-miR-6504-3p hsa-miR-302a-3p hsa-miR-3143 hsa-miR-409-3p hsa-miR-612 hsa-miR-33a-3p hsa-miR-7-2-3p hsa-miR-876-3p
hsa-miR-373-3p hsa-miR-520b-3p hsa-miR-374b-3p hsa-miR-424-3p hsa-miR-590-3p hsa-miR-1272 hsa-miR-369-3p hsa-miR-15b-3p hsa-miR-18a-3p hsa-miR-376c-3p hsa-miR-144-3p hsa-miR-302c-3p hsa-miR-578 hsa-miR-18b-3p hsa-miR-148b-3p hsa-miR-654-3p hsa-miR-543 hsa-miR-9-3p hsa-miR-548e-3p hsa-miR-526b-3p hsa-miR-548a-3p hsa-miR-421 hsa-miR-149-3p hsa-miR-330-3p hsa-miR-3065-3p
hsa-miR-106b-3p hsa-miR-519d-3p hsa-miR-93-3p hsa-miR-15a-3p hsa-miR-33b-3p
